Organism: Homo sapiens
Source: Harmonizome dataset HMDB Metabolites of Enzymes
Set type: metabolite
Association: protein-metabolite associations by manual literature curation
Measurement: association by literature curation

Genes (34):
- APOA1 (apolipoprotein A1)
- APOA4 (apolipoprotein A4)
- APOA5 (apolipoprotein A5)
- APOB (apolipoprotein B)
- APOC3 (apolipoprotein C3)
- APOE (apolipoprotein E)
- CD36 (CD36 molecule (CD36 blood group))
- CEL (carboxyl ester lipase)
- CES1 (carboxylesterase 1)
- CETP (cholesteryl ester transfer protein)
- CPT1A (carnitine palmitoyltransferase 1A)
- CPT1B (carnitine palmitoyltransferase 1B)
- CPT2 (carnitine palmitoyltransferase 2)
- DGAT1 (diacylglycerol O-acyltransferase 1)
- DGAT2 (diacylglycerol O-acyltransferase 2)
- LIPA (lipase A, lysosomal acid type)
- LIPC (lipase C, hepatic type)
- LIPE (lipase E, hormone sensitive type)
- LIPF (lipase F, gastric type)
- LIPG (lipase G, endothelial type)
- LPL (lipoprotein lipase)
- MGLL (monoglyceride lipase)
- MOGAT1 (monoacylglycerol O-acyltransferase 1)
- MOGAT2 (monoacylglycerol O-acyltransferase 2)
- MOGAT3 (monoacylglycerol O-acyltransferase 3)
- MTTP (microsomal triglyceride transfer protein)
- P4HB (prolyl 4-hydroxylase subunit beta)
- PLB1 (phospholipase B1)
- PNLIP (pancreatic lipase)
- PNLIPRP1 (pancreatic lipase related protein 1)
- PNLIPRP2 (pancreatic lipase related protein 2 (gene/pseudogene))
- PNPLA3 (patatin like domain 3, 1-acylglycerol-3-phosphate O-acyltransferase)
- PNPLA4 (patatin like domain 4, phospholipase and triacylglycerol lipase)
- SLC27A1 (solute carrier family 27 member 1)

Gene list: TG(18:3(6Z,9Z,12Z)/18:1(9Z)/20:3n6)
Link: http://www.hmdb.ca/metabolites/HMDB52987
